Abnormal facial shape
Homo sapiens, Human Phenotype Ontology gene annotations

An abnormal morphology (form) of the face or its components.

Identifier: HP:0001999
Synonyms: Abnormal morphology of the face; Distinctive facies; Dysmorphic facial features; Dysmorphic facies; Facial dysmorphism; Unusual facial appearance
Parent terms: is a Abnormality of the face
Child terms with annotated genes: Small face (151); Coarse facial features (254); Doll-like facies (4); Oval face (19); Round face (112); Bird-like facies (18); Square face (16); Facial asymmetry (164); Triangular face (190); Elfin facies (22); Craniofacial disproportion (7); Facial shape deformation (20); Flat face (115); Large face (296); Moon facies (15)
Further genes annotated only to more specific terms: 827

Genes with this phenotype in their diseases (322):
- EBF3: Distal deletion 10q syndrome (ORPHA:96148, very frequent)
- OCA2: Prader-Willi syndrome due to paternal deletion of 15q11q13 type 2 (ORPHA:177904, occasional)
- ATP6V1B2: Autosomal dominant deafness-onychodystrophy syndrome (ORPHA:79499, occasional)
- SYNGAP1: Epilepsy with myoclonic-atonic seizures (ORPHA:1942, very rare); SYNGAP1-related developmental and epileptic encephalopathy (ORPHA:544254, frequent)
- PIGV: Hyperphosphatasia-intellectual disability syndrome (ORPHA:247262, frequent)
- BRF1: Cerebellar-facial-dental syndrome (ORPHA:444072, very frequent)
- DYRK1A: Intellectual disability syndrome due to a DYRK1A point mutation (ORPHA:464311, very frequent); DYRK1A-related intellectual disability syndrome due to 21q22.13q22.2 microdeletion (ORPHA:268261, very frequent)
- RNU6ATAC: Mendez-Johnson immunoneurologic syndrome (OMIM:621585, 1/1)
- MID1: Opitz GBBB syndrome (ORPHA:2745, frequent)
- MEG3: Kagami-Ogata syndrome due to paternal uniparental disomy of chromosome 14 (ORPHA:96334, very frequent)
- ZNF699: DEGCAGS syndrome (OMIM:619488, 11/13)
- TSEN2: Pontocerebellar hypoplasia type 2 (ORPHA:2524)
- MYCN: Megalencephaly-Polydactyly Syndrome (OMIM:620748, 2/2); Feingold syndrome type 1 (ORPHA:391641, frequent)
- MTRFR (mitochondrial translation release factor in rescue): Autosomal recessive spastic paraplegia type 55 (ORPHA:320375, occasional)
- PEX5 (peroxisomal biogenesis factor 5): peroxisome biogenesis disorder 2B (OMIM:202370)
- DPH1: Craniofacial dysplasia-short stature-ectodermal anomalies-intellectual disability syndrome (ORPHA:459061, very frequent)
- SOX11: Coffin-Siris syndrome (ORPHA:1465, frequent)
- JMJD1C: 22q11.2 deletion syndrome (ORPHA:567, very frequent)
- POU1F1: Hypothyroidism due to deficient transcription factors involved in pituitary development or function (ORPHA:226307, occasional)
- RREB1: 22q11.2 deletion syndrome (ORPHA:567, very frequent)
- LHX4: Hypothyroidism due to deficient transcription factors involved in pituitary development or function (ORPHA:226307, occasional)
- CHD2: Epilepsy with myoclonic-atonic seizures (ORPHA:1942, very rare)
- MIR17HG: Feingold syndrome type 2 (ORPHA:391646, frequent)
- PDHB: Pyruvate dehydrogenase E1-beta deficiency (ORPHA:255138, frequent)
- LRRC7: autosomal dominant intellectual developmental disorder 77 (OMIM:621415, 2/12)
- PIK3CD: Roifman-Chitayat Syndrome (OMIM:613328); Combined immunodeficiency with facio-oculo-skeletal anomalies (ORPHA:221139, frequent)
- CTNNB1: Intellectual disability-eye abnormalities-microcephaly-peripheral spasticity syndrome (ORPHA:404473, very frequent)
- SEC24C: 22q11.2 deletion syndrome (ORPHA:567, very frequent)
- MMACHC: Methylmalonic acidemia with homocystinuria, type cblC (ORPHA:79282, very rare)
- PHGDH: 3-phosphoglycerate dehydrogenase deficiency, infantile/juvenile form (ORPHA:79351, occasional)
- TBX1: 22q11.2 deletion syndrome (ORPHA:567, very frequent)
- HPSE2: urofacial syndrome type 1 (OMIM:236730)
- SLC6A1: Epilepsy with myoclonic-atonic seizures (ORPHA:1942, very rare)
- HIRA: 22q11.2 deletion syndrome (ORPHA:567, very frequent)
- IARS2: Leigh syndrome (ORPHA:506, very rare)
- DHX9: intellectual developmental disorder, autosomal dominant 75 (OMIM:620988, 9/15)
- CHST14: Ehlers-Danlos syndrome, musculocontractural type 1 (OMIM:601776)
- CTCF: CTCF-related neurodevelopmental disorder (ORPHA:363611, frequent)
- MORC2: developmental delay, impaired growth, dysmorphic facies, and axonal neuropathy (OMIM:619090, 16/20); Autosomal dominant Charcot-Marie-Tooth disease type 2Z (ORPHA:466768, very rare)
- CA2 (carbonic anhydrase 2): Osteopetrosis with renal tubular acidosis (ORPHA:2785, frequent)
- PGAP3: Hyperphosphatasia-intellectual disability syndrome (ORPHA:247262, frequent)
- GJB2: KID syndrome (ORPHA:477, very rare)
- NDUFB11: Microphthalmia with linear skin defects syndrome (ORPHA:2556, frequent)
- NF1: Neurofibromatosis type 1 due to NF1 mutation or intragenic deletion (ORPHA:363700, frequent); 17q11 microdeletion syndrome (ORPHA:97685, frequent)
- PIGL: Hyperphosphatasia-intellectual disability syndrome (ORPHA:247262, frequent)
- GNE: Sialuria (ORPHA:3166, very frequent)
- NOTCH2: Hajdu-Cheney syndrome (ORPHA:955, very frequent)
- RDH11: Retinitis pigmentosa-juvenile cataract-short stature-intellectual disability syndrome (ORPHA:436245, very frequent)
- PIGY: Hyperphosphatasia-intellectual disability syndrome (ORPHA:247262, frequent)
- RAI1: PMP22-RAI1 contiguous gene duplication syndrome (ORPHA:477817, very frequent)
- MOGS (mannosyl-oligosaccharide glucosidase): MOGS-CDG (ORPHA:79330, frequent)
- SCO2: cardioencephalomyopathy, fatal infantile, due to cytochrome c oxidase deficiency 1 (OMIM:604377, 3/3)
- SNRPN: Prader-Willi syndrome due to paternal deletion of 15q11q13 type 2 (ORPHA:177904, occasional); Prader-Willi syndrome due to imprinting mutation (ORPHA:177910, frequent); Prader-Willi syndrome due to translocation (ORPHA:177907, frequent); 1 more
- TONSL: SPONASTRIME dysplasia (ORPHA:93357, very frequent)
- NIPA1: 15q11.2 microdeletion syndrome (ORPHA:261183, frequent)
- FBXO22 (F-box protein 22): Tayoun-Maawali syndrome (OMIM:621184, 9/10)
- SMARCB1: Coffin-Siris syndrome (ORPHA:1465, frequent)
- RYR1: Autosomal recessive centronuclear myopathy (ORPHA:169186, occasional)
- TELO2: TELO2-related intellectual disability-neurodevelopmental disorder (ORPHA:488642, very frequent)
- TRMT10A: Primary microcephaly-mild intellectual disability-young-onset diabetes syndrome (ORPHA:391408, frequent)
- POLR1D: Treacher-Collins syndrome (ORPHA:861, very frequent)
- COL13A1: Synaptic congenital myasthenic syndrome (ORPHA:98915, very rare)
- SLC1A4: Spastic tetraplegia-thin corpus callosum-progressive postnatal microcephaly syndrome (ORPHA:447997, occasional)
- SCN1A: Epilepsy with myoclonic-atonic seizures (ORPHA:1942, very rare)
- PDE6D: Joubert syndrome 22 (OMIM:615665)
- HSD17B10 (hydroxysteroid 17-beta dehydrogenase 10): HSD10 disease, infantile type (ORPHA:391428, occasional)
- LAS1L: Wilson-Turner syndrome (ORPHA:3459, very frequent)
- PPP1R15B: Primary microcephaly-mild intellectual disability-young-onset diabetes syndrome (ORPHA:391408, frequent)
- PITX2: anterior segment dysgenesis 4 (OMIM:137600)
- FRA16E: chromosome 16p12.1 deletion syndrome (OMIM:136570, very frequent)
- TSEN15: Pontocerebellar hypoplasia type 2 (ORPHA:2524)
- POLR1B: Treacher-Collins syndrome (ORPHA:861, very frequent)
- PTRH2: Infantile multisystem neurologic-endocrine-pancreatic disease (ORPHA:456312, very frequent)
- LRPPRC: Congenital lactic acidosis, Saguenay-Lac-Saint-Jean type (ORPHA:70472, occasional)
- ARID2: Coffin-Siris syndrome 6 (OMIM:617808); Coffin-Siris syndrome (ORPHA:1465, frequent)
- RNU2-2: developmental and epileptic encephalopathy 119 (OMIM:621304, 1/3)
- MANBA: Beta-mannosidosis (ORPHA:118, very frequent); beta-mannosidosis (OMIM:248510, occasional)
- CDK8 (cyclin dependent kinase 8): intellectual developmental disorder with hypotonia and behavioral abnormalities (OMIM:618748, 11/12)
- EEFSEC (eukaryotic elongation factor, selenocysteine-tRNA specific): neurodevelopmental disorder with progressive spasticity and brain abnormalities (OMIM:621102, 2/8)
- TSEN54: Pontocerebellar hypoplasia type 4 (ORPHA:166063, frequent); Pontocerebellar hypoplasia type 2 (ORPHA:2524)
- DPM2: Congenital muscular dystrophy with intellectual disability and severe epilepsy (ORPHA:329178, frequent)
- HESX1: Hypothyroidism due to deficient transcription factors involved in pituitary development or function (ORPHA:226307, occasional)
- AGA (aspartylglucosaminidase): Aspartylglucosaminuria (ORPHA:93, very frequent)
- FBLN5: Autosomal dominant cutis laxa (ORPHA:90348, frequent); Autosomal recessive cutis laxa type 1 (ORPHA:90349, frequent)
- GRB10: Silver-Russell syndrome due to maternal uniparental disomy of chromosome 7 (ORPHA:96182, frequent)
- SPTBN1: developmental delay, impaired speech, and behavioral abnormalities (OMIM:619475, 1/29)
- COG2: COG2-CDG (ORPHA:435934, frequent)
- PEPD: Prolidase deficiency (ORPHA:742, very frequent)
- PEX12: peroxisome biogenesis disorder type 3B (OMIM:266510)
- KMT2E: O'Donnell-Luria-Rodan syndrome (OMIM:618512)
- KCNC3: Spinocerebellar ataxia type 13 (ORPHA:98768, very rare)
- FDXR (ferredoxin reductase): multiple mitochondrial dysfunctions syndrome 9B (OMIM:620887, 1/2)
- TMEM260: structural heart defects and renal anomalies syndrome (OMIM:617478, 1/4)
- RPS6KC1: neurodevelopmental disorder with spasticity, thin corpus callosum, and decreased brain white matter (OMIM:621460, 10/13)
- EFEMP2: Autosomal recessive cutis laxa type 1 (ORPHA:90349, frequent)
- FIBP: Tall stature-intellectual disability-renal anomalies syndrome (ORPHA:500095, frequent)
- ETFB: multiple acyl-CoA dehydrogenase deficiency (OMIM:231680)
- LMBRD1: Methylmalonic acidemia with homocystinuria type cblF (ORPHA:79284, frequent)
- GLB1: GM1 gangliosidosis type 1 (ORPHA:79255, very frequent)
- ASAH1: Farber disease (ORPHA:333, very rare)
- ALG2: ALG2-CDG (ORPHA:79326, frequent)
- PRMT7: Short stature-brachydactyly-obesity-global developmental delay syndrome (ORPHA:464288, very frequent)
- FUCA1: Fucosidosis (ORPHA:349, very frequent)
- MAGEL2: Prader-Willi syndrome due to paternal deletion of 15q11q13 type 2 (ORPHA:177904, occasional); Schaaf-Yang syndrome (ORPHA:398069, very frequent); Prader-Willi syndrome due to imprinting mutation (ORPHA:177910, frequent)
- AASS: Hyperlysinemia (ORPHA:2203, occasional)
- SIN3B: SIN3-related intellectual disability syndrome due to a point mutation (ORPHA:500166, very frequent)
- RNF168 (ring finger protein 168): RIDDLE syndrome (OMIM:611943); RIDDLE syndrome (ORPHA:420741, frequent)
- UFD1: 22q11.2 deletion syndrome (ORPHA:567, very frequent)
- ALG6: ALG6-CDG (ORPHA:79320, occasional)
- WARS2: WARS2-related combined oxidative phosphorylation defect (ORPHA:572798, occasional)
- GINS1: combined immunodeficiency due to GINS1 deficiency (OMIM:617827, 5/5)
- AP2M1: Epilepsy with myoclonic-atonic seizures (ORPHA:1942, very rare)
- KIF7: Macrocephaly with Multiple Epiphyseal Dysplasia and Distinctive Facies (OMIM:607131)
- ARVCF: 22q11.2 deletion syndrome (ORPHA:567, very frequent)
- DLL1: neurodevelopmental disorder with nonspecific brain abnormalities and with or without seizures (OMIM:618709, 8/15)
- SLC35A2: SLC35A2-CDG (ORPHA:356961, frequent)
- CHRNA7: chromosome 15q13.3 microdeletion syndrome (OMIM:612001, frequent)
- RPL10: X-linked intellectual disability-cerebellar hypoplasia-spondylo-epiphyseal dysplasia syndrome (ORPHA:459070, very frequent); X-linked microcephaly-growth retardation-prognathism-cryptorchidism syndrome (ORPHA:435938, obligate)
- PIK3C2A: Oculoskeletodental syndrome (ORPHA:557003, frequent)
- DPF2: Coffin-Siris syndrome (ORPHA:1465, frequent)
- UBE3A (ubiquitin protein ligase E3A): Angelman syndrome due to imprinting defect in 15q11-q13 (ORPHA:411515, frequent)
- USP7 (ubiquitin specific peptidase 7): Hao-Fountain syndrome due to USP7 mutation (OMIM:616863, occasional); Hao-Fountain syndrome due to 16p13.2 microdeletion (ORPHA:500055, very frequent)
- ATP10A: Angelman syndrome due to imprinting defect in 15q11-q13 (ORPHA:411515, frequent)
- ALG12: ALG12-CDG (ORPHA:79324, occasional)
- ETFA: multiple acyl-CoA dehydrogenase deficiency (OMIM:231680)
- DPH2: Craniofacial dysplasia-short stature-ectodermal anomalies-intellectual disability syndrome (ORPHA:459061, very frequent)
- SMS: X-linked intellectual disability, Snyder type (ORPHA:3063, occasional)
- PROP1: Hypothyroidism due to deficient transcription factors involved in pituitary development or function (ORPHA:226307, occasional)
- KMT2C: Kleefstra syndrome due to a point mutation (ORPHA:261652, very frequent); Kleefstra syndrome 2 (OMIM:617768)
- ARID1A: Coffin-Siris syndrome (ORPHA:1465, frequent)
- PACS1: Schuurs-Hoeijmakers syndrome (ORPHA:329224, very frequent)
- TTI2: Severe intellectual disability-short stature-behavioral abnormalities-facial dysmorphism syndrome (ORPHA:391307, very frequent)
- HDAC8: Wilson-Turner syndrome (ORPHA:3459, very frequent)
- ADAMTS3: Hennekam syndrome (ORPHA:2136, very frequent)
- FERRY3: intellectual developmental disorder, autosomal recessive 66 (OMIM:618221, 3/10)
- FGFR3: Lacrimoauriculodentodigital syndrome (ORPHA:2363, occasional)
- COX7B: Microphthalmia with linear skin defects syndrome (ORPHA:2556, frequent)
- ITCH (itchy E3 ubiquitin protein ligase): syndromic multisystem autoimmune disease due to ITCH deficiency (OMIM:613385, 10/10); Syndromic multisystem autoimmune disease due to Itch deficiency (ORPHA:228426, very frequent)
- AP1S2: X-linked intellectual disability-hypotonia-facial dysmorphism-aggressive behavior syndrome (ORPHA:85329, very frequent)
- CACHD1: Davis-Wells syndrome (OMIM:621566, 5/5)
- PLAA: PLAA-associated neurodevelopmental disorder (ORPHA:521426, frequent)
- COG4: COG4-congenital disorder of glycosylation (OMIM:613489, occasional)
- LAMB2: Synaptic congenital myasthenic syndrome (ORPHA:98915, very rare)
- DCHS1: Cerebrofacioarticular syndrome (ORPHA:314679, very frequent)
- ITPR1: spinocerebellar ataxia type 29 (OMIM:117360, 1/1); aniridia-cerebellar ataxia-intellectual disability syndrome (OMIM:206700, 1/1)
- CHRNA1 (cholinergic receptor nicotinic alpha 1 subunit): lethal multiple pterygium syndrome (OMIM:253290)
- SPEG: Autosomal recessive centronuclear myopathy (ORPHA:169186, occasional)
- VMA22: CCDC115-CDG (OMIM:616828, occasional)
- PDHA1: pyruvate dehydrogenase E1-alpha deficiency (OMIM:312170); Pyruvate dehydrogenase E1-alpha deficiency (ORPHA:79243, frequent)
- THOC6 (THO complex subunit 6): THOC6-related developmental delay-microcephaly-facial dysmorphism syndrome (ORPHA:363444, very frequent)
- STRADA: Polyhydramnios-megalencephaly-symptomatic epilepsy syndrome (ORPHA:500533, very frequent)
- CLTCL1: Congenital insensitivity to pain with severe intellectual disability (ORPHA:453510, occasional)
- DIS3L2: Perlman syndrome (OMIM:267000)
- SKIC3: Trichohepatoenteric syndrome (ORPHA:84064, very frequent)
- ERCC8: Cockayne syndrome type 3 (ORPHA:90324, occasional); Cockayne syndrome type 1 (ORPHA:90321, very frequent); Cockayne syndrome type 2 (ORPHA:90322, very frequent)
- GHR: Laron syndrome (ORPHA:633, very frequent)
- SMARCD1 (SWI/SNF related BAF chromatin remodeling complex subunit D1): Coffin-Siris syndrome (ORPHA:1465, frequent)
- CHSY1: Temtamy preaxial brachydactyly syndrome (ORPHA:363417, frequent)
- TUBG1: 15q11.2 microdeletion syndrome (ORPHA:261183, frequent)
- GTPBP2 (GTP binding protein 2): Jaberi-Elahi syndrome (OMIM:617988, 1/1)
- NUP107: Galloway-Mowat syndrome 7 (OMIM:618348, very rare); nephrotic syndrome, type 11 (OMIM:616730, very rare)
- HCCS: Microphthalmia with linear skin defects syndrome (ORPHA:2556, frequent)
- SMARCE1: Coffin-Siris syndrome (ORPHA:1465, frequent)
- ELN: Autosomal dominant cutis laxa (ORPHA:90348, frequent)
- IGF1R: growth delay due to insulin-like growth factor I resistance (OMIM:270450)
- EXTL3 (exostosin like glycosyltransferase 3): Skeletal dysplasia-T-cell immunodeficiency-developmental delay syndrome (ORPHA:508533, frequent)
- DHRS3: craniosynostosis-scoliosis syndrome (OMIM:621499, 1/1)
- LONP1: Pyruvate dehydrogenase E1-alpha deficiency (ORPHA:79243, frequent)
- CDC42: Takenouchi-Kosaki syndrome (OMIM:616737); Takenouchi-Kosaki syndrome (ORPHA:487796, very frequent)
- BCAP31: severe motor and intellectual disabilities-sensorineural deafness-dystonia syndrome (OMIM:300475); Severe motor and intellectual disabilities-sensorineural deafness-dystonia syndrome (ORPHA:369939, very frequent)
- NDN: Prader-Willi syndrome due to paternal deletion of 15q11q13 type 2 (ORPHA:177904, occasional); Prader-Willi syndrome due to imprinting mutation (ORPHA:177910, frequent)
- KAT6A: KAT6-related intellectual disability-craniofacial anomalies-cardiac defects syndrome (ORPHA:457193, very frequent)
- CTDP1: congenital cataracts-facial dysmorphism-neuropathy syndrome (OMIM:604168)
- PTEN: Juvenile polyposis of infancy (ORPHA:79076, frequent)
- SLC26A2: Atelosteogenesis type II (ORPHA:56304, frequent)
- ALG11: ALG11-CDG (ORPHA:280071, frequent)
- ALG1: ALG1-CDG (ORPHA:79327, frequent)
- IGF1: Growth delay due to insulin-like growth factor type 1 deficiency (ORPHA:73272, very frequent)
- POR: Congenital adrenal hyperplasia due to cytochrome P450 oxidoreductase deficiency (ORPHA:95699, occasional)
- SIM1: 6q16 microdeletion syndrome (ORPHA:171829, very frequent); SIM1-related Prader-Willi-like syndrome (ORPHA:398079, very frequent)
- JAK3: T-B+NK- severe combined immunodeficiency due to JAK3 deficiency (ORPHA:35078, very rare)
- PHF21A: intellectual developmental disorder with behavioral abnormalities and craniofacial dysmorphism with or without seizures (OMIM:618725)
- FIG4: Bilateral parasagittal parieto-occipital polymicrogyria (ORPHA:208441, occasional)
- HERC1: Megalencephaly-severe kyphoscoliosis-overgrowth syndrome (ORPHA:457359, frequent)
- NDE1: Lissencephaly syndrome, Norman-Roberts type (ORPHA:89844, very frequent)
- EP300: Rubinstein-Taybi syndrome due to EP300 haploinsufficiency (ORPHA:353284, very frequent)
- DNAJC19: Dilated cardiomyopathy with ataxia (ORPHA:66634, very rare)
- SSR4 (signal sequence receptor subunit 4): SSR4-CDG (ORPHA:370927, obligate)
- FAT4: Hennekam lymphangiectasia-lymphedema syndrome 2 (OMIM:616006, 9/9); Hennekam syndrome (ORPHA:2136, very frequent); Cerebrofacioarticular syndrome (ORPHA:314679, very frequent)
- WAC: Facial dysmorphism-developmental delay-behavioral abnormalities syndrome due to WAC point mutation (ORPHA:466950, very frequent)
- RAC1: Microcephaly-corpus callosum and cerebellar vermis hypoplasia-facial dysmorphism-intellectual disability syndrome (ORPHA:500159, occasional)
- BCKDK: branched-chain keto acid dehydrogenase kinase deficiency (OMIM:614923, 10/21)
- AHDC1: AHDC1-related intellectual disability-obstructive sleep apnea-mild dysmorphism syndrome (ORPHA:412069, frequent)
- ETFDH: multiple acyl-CoA dehydrogenase deficiency (OMIM:231680)
- KIF15: 21q22.11q22.12 microdeletion syndrome (ORPHA:261323, frequent)
- NONO: Macrocephaly-intellectual disability-left ventricular non compaction syndrome (ORPHA:466791, frequent)
- KATNB1: Lissencephaly syndrome, Norman-Roberts type (ORPHA:89844, very frequent)
- ACADS: Short chain acyl-CoA dehydrogenase deficiency (ORPHA:26792, occasional)
- SEL1L: neurodevelopmental disorder with hypotonia, poor growth, dysmorphic facies, and agammaglobulinemia (OMIM:621068, 1/1)
- COG1: COG1-CDG (ORPHA:263508, frequent)
- RELN: Lissencephaly syndrome, Norman-Roberts type (ORPHA:89844, very frequent)
- CHRND: lethal multiple pterygium syndrome (OMIM:253290)
- RNF135: Overgrowth-macrocephaly-facial dysmorphism syndrome (ORPHA:137634, very frequent)
- SON: ZTTK syndrome (ORPHA:500150, very frequent)
- BIN1: Autosomal recessive centronuclear myopathy (ORPHA:169186, occasional)
- FGFR2: Lacrimoauriculodentodigital syndrome (ORPHA:2363, occasional); Crouzon syndrome (ORPHA:207, very frequent)
- B4GALT1: B4GALT1-CDG (ORPHA:79332, frequent)
- SRD5A3: SRD5A3-CDG (ORPHA:324737, frequent)
- RFXAP: Immunodeficiency by defective expression of MHC class II (ORPHA:572, very rare)
- AUTS2: Autism spectrum disorder due to AUTS2 deficiency (ORPHA:352490, very frequent)
- KCNJ2: Andersen-Tawil syndrome (ORPHA:37553, frequent)
- TGFB1: Camurati-Engelmann disease (ORPHA:1328, occasional)
- EHMT1: Kleefstra syndrome due to a point mutation (ORPHA:261652, very frequent)
- DDX3X (DEAD-box helicase 3 X-linked): X-linked intellectual disability-hypotonia-movement disorder syndrome (ORPHA:457260, occasional)
- JKAMP (JNK1/MAPK8 associated membrane protein): neurodevelopmental disorder with seizures and impaired intellectual and language development (OMIM:621533, 12/12)
- ERCC1: Cockayne syndrome type 2 (ORPHA:90322, very frequent)
- MPDZ: hydrocephalus, nonsyndromic, autosomal recessive 2 (OMIM:615219)
- SMARCA4: Coffin-Siris syndrome (ORPHA:1465, frequent)
- MAP3K7: Frontometaphyseal dysplasia (ORPHA:1826, very frequent)
- SH2B1: Proximal 16p11.2 microdeletion syndrome (ORPHA:261197, occasional)
- PMM2: PMM2-CDG (ORPHA:79318, frequent)
- STAG1: STAG1-related intellectual disability-facial dysmorphism-gastroesophageal reflux syndrome (ORPHA:502434, occasional)
- FLT4: Milroy disease (ORPHA:79452, very rare)
- TSEN34: Pontocerebellar hypoplasia type 2 (ORPHA:2524)
- POLD3: immunodeficiency 122 (OMIM:620869, 1/2)
- TALDO1: Transaldolase deficiency (ORPHA:101028, frequent)
- KIF4A: intellectual developmental disorder, X-linked 100 (OMIM:300923)
- PLXND1: Common arterial trunk (ORPHA:3384, occasional)
- PIGG: Early-onset epilepsy-intellectual disability-brain anomalies syndrome (ORPHA:488635, frequent)
- MTOR: Macrocephaly-intellectual disability-neurodevelopmental disorder-small thorax syndrome (ORPHA:457485, frequent)
- FLNA: Frontometaphyseal dysplasia (ORPHA:1826, very frequent); Melnick-Needles syndrome (OMIM:309350, 1/1); intestinal pseudoobstruction, neuronal, chronic idiopathic, X-linked (OMIM:300048)
- RTTN: Microcephalic cortical malformations-short stature due to RTTN deficiency (ORPHA:468631, very frequent)
- PGM3 (phosphoglucomutase 3): PGM3-CDG (ORPHA:443811, occasional)
- SATB2: SATB2-associated syndrome due to a pathogenic variant (ORPHA:576283, very frequent); SATB2-associated syndrome due to a chromosomal rearrangement (ORPHA:251028, frequent)
- MMP2: Multicentric osteolysis-nodulosis-arthropathy spectrum (ORPHA:371428, very frequent)
- SKIC2 (SKI2 subunit of superkiller complex): Trichohepatoenteric syndrome (ORPHA:84064, very frequent)
- C2CD3 (C2 domain containing 3 centriole elongation regulator): Orofaciodigital syndrome type 14 (ORPHA:434179, frequent)
- FLVCR1: neurodevelopmental disorder with microcephaly, absent speech, and hypotonia (OMIM:621060, 2/2)
- ADSL: Adenylosuccinate lyase deficiency (ORPHA:46, very frequent)
- BMPR1A: Juvenile polyposis of infancy (ORPHA:79076, frequent)
- RFXANK: Immunodeficiency by defective expression of MHC class II (ORPHA:572, very rare)
- TBCK: TBCK-related encephalopathy-severe hypotonia-craniofacial dysmorphism syndrome (ORPHA:488632, frequent)
- PRPS1: Mild phosphoribosylpyrophosphate synthetase superactivity (ORPHA:411536)
- NEXMIF: Epilepsy with myoclonic-atonic seizures (ORPHA:1942, very rare)
- FGF10: Lacrimoauriculodentodigital syndrome (ORPHA:2363, occasional)
- ALG8: ALG8-CDG (ORPHA:79325, very frequent)
- B4GALT7: B4GALT7-related spondylodysplastic Ehlers-Danlos syndrome (ORPHA:75496, frequent)
- PYCR2: PYCR2-related microcephaly-progressive leukoencephalopathy (ORPHA:481152, frequent)
- EXOSC9: pontocerebellar hypoplasia, type 1D (OMIM:618065)
- SEPSECS: Pontocerebellar hypoplasia type 2 (ORPHA:2524)
- KCNJ5: Andersen-Tawil syndrome (ORPHA:37553, frequent)
- SMARCC2: Coffin-Siris syndrome (ORPHA:1465, frequent)
- TRAPPC9: Intellectual disability-obesity-brain malformations-facial dysmorphism syndrome (ORPHA:352530, very frequent)
- YY1: Gabriele-de Vries syndrome (ORPHA:506358, very frequent)
- KRAS: Oculoectodermal syndrome (ORPHA:3339, occasional)
- LHX3: Hypothyroidism due to deficient transcription factors involved in pituitary development or function (ORPHA:226307, occasional)
- ERMARD: 6q terminal deletion syndrome (ORPHA:75857, very frequent)
- CREBBP: Rubinstein-Taybi syndrome due to 16p13.3 microdeletion (ORPHA:353281, very frequent); Rubinstein-Taybi syndrome due to CREBBP mutations (ORPHA:353277, very frequent)
- ZEB2: Mowat-Wilson syndrome due to a ZEB2 point mutation (ORPHA:261552, very frequent); Mowat-Wilson syndrome due to monosomy 2q22 (ORPHA:261537, very frequent)
- PAH: Maternal phenylketonuria syndrome (ORPHA:2209, frequent)
- ERCC6: Cockayne syndrome type 3 (ORPHA:90324, occasional); Cockayne syndrome type 1 (ORPHA:90321, very frequent); Cockayne syndrome type 2 (ORPHA:90322, very frequent)
- TUBGCP4: microcephaly and chorioretinopathy 3 (OMIM:616335, occasional)
- NR2F1: Optic atrophy-intellectual disability syndrome (ORPHA:401777, frequent)
- STUB1: Autosomal recessive cerebellar ataxia due to STUB1 deficiency (ORPHA:412057, very rare)
- MYSM1: Congenital progressive bone marrow failure-B-cell immunodeficiency-skeletal dysplasia syndrome (ORPHA:508542, frequent); bone marrow failure syndrome 4 (OMIM:618116, very rare)
- AHCY: hypermethioninemia with deficiency of S-adenosylhomocysteine hydrolase (OMIM:613752); S-adenosylhomocysteine hydrolase deficiency (ORPHA:88618, frequent)
- SMARCAL1: Schimke immuno-osseous dysplasia (ORPHA:1830, frequent)
- OPHN1: X-linked intellectual disability-cerebellar hypoplasia syndrome (ORPHA:137831, frequent)
- GRIN2A: Early-onset epileptic encephalopathy and intellectual disability due to GRIN2A mutation (ORPHA:289266, occasional)
- SLC2A1: Epilepsy with myoclonic-atonic seizures (ORPHA:1942, very rare)
- TDP2: Autosomal recessive cerebellar ataxia-epilepsy-intellectual disability syndrome due to TUD deficiency (ORPHA:404493, very frequent)
- SIN3A: SIN3-related intellectual disability syndrome due to a point mutation (ORPHA:500166, very frequent)
- ARID1B: Coffin-Siris syndrome (ORPHA:1465, frequent)
- RERE (arginine-glutamic acid dipeptide repeats): RERE-related neurodevelopmental syndrome (ORPHA:494344, occasional)
- GP1BB (glycoprotein Ib platelet subunit beta): 22q11.2 deletion syndrome (ORPHA:567, very frequent)
- PSPH: 3-phosphoserine phosphatase deficiency, infantile/juvenile form (ORPHA:79350, occasional)
- EMC1: Global developmental delay-visual anomalies-progressive cerebellar atrophy-truncal hypotonia syndrome (ORPHA:480898, very frequent)
- NIPA2: 15q11.2 microdeletion syndrome (ORPHA:261183, frequent)
- FAR1: Fatty acyl-CoA reductase 1 deficiency (ORPHA:438178, frequent)
- RAF1: Noonan syndrome 5 (OMIM:611553)
- CHRNG: lethal multiple pterygium syndrome (OMIM:253290)
- AEBP1: Classical-like Ehlers-Danlos syndrome type 2 (ORPHA:536532, frequent)
- CWC27: Brachydactyly-short stature-retinitis pigmentosa syndrome (ORPHA:166035, very frequent)
- PGAP2: Hyperphosphatasia-intellectual disability syndrome (ORPHA:247262, frequent)
- RTL1: Kagami-Ogata syndrome due to paternal uniparental disomy of chromosome 14 (ORPHA:96334, very frequent)
- TTN: Autosomal recessive centronuclear myopathy (ORPHA:169186, occasional)
- PBX1 (PBX homeobox 1): congenital anomalies of kidney and urinary tract syndrome with or without hearing loss, abnormal ears, or developmental delay (OMIM:617641)
- CCBE1: Hennekam syndrome (ORPHA:2136, very frequent)
- NFIX: 19p13.3 microduplication syndrome (ORPHA:447980, very frequent)
- MTM1: X-linked centronuclear myopathy (ORPHA:596, occasional)
- RNF13: RNF13-related severe early-onset epileptic encephalopathy (ORPHA:544503, occasional)
- MED16: Guillouet-Gordon syndrome (OMIM:621220, 1/18)
- PPP2R5D: Houge-Janssens syndrome type 1 (ORPHA:457279, frequent)
- MGAT2: MGAT2-CDG (ORPHA:79329, very frequent)
- WDR81: hydrocephalus, congenital, 3, with brain anomalies (OMIM:617967)
- ALDH3A2: Sjögren-Larsson syndrome (ORPHA:816, very rare)
- MMP14: Multicentric osteolysis-nodulosis-arthropathy spectrum (ORPHA:371428, very frequent)
- POGZ: White-Sutton syndrome (ORPHA:468678, frequent)
- GJB6: KID syndrome (ORPHA:477, very rare)
- ERCC4: Cockayne syndrome type 1 (ORPHA:90321, very frequent)
- COMT: 22q11.2 deletion syndrome (ORPHA:567, very frequent)
- RFX5: Immunodeficiency by defective expression of MHC class II (ORPHA:572, very rare)
- ALDH18A1 (aldehyde dehydrogenase 18 family member A1): autosomal recessive complex spastic paraplegia type 9B (OMIM:616586); Autosomal dominant cutis laxa (ORPHA:90348, frequent); Autosomal recessive spastic paraplegia type 9B (ORPHA:447760, occasional)
- PIGO: Hyperphosphatasia-intellectual disability syndrome (ORPHA:247262, frequent)
- NKX2-1: Brain-lung-thyroid syndrome (ORPHA:209905, very rare)
- TAF1: X-linked intellectual disability-global development delay-facial dysmorphism-sacral caudal remnant syndrome (ORPHA:480907, very frequent)
- BRCC3 (BRCA1/BRCA2-containing complex subunit 3): Moyamoya angiopathy-short stature-facial dysmorphism-hypergonadotropic hypogonadism syndrome (ORPHA:280679, frequent)
- TCOF1: Treacher-Collins syndrome (ORPHA:861, very frequent)
- LTBP1: Autosomal recessive cutis laxa type 1 (ORPHA:90349, frequent)
- KNSTRN: Roifman-Chitayat Syndrome (OMIM:613328); Combined immunodeficiency with facio-oculo-skeletal anomalies (ORPHA:221139, frequent)
- RBSN: Kariminejad neurodevelopmental syndrome (OMIM:620937, 1/1)
- COLQ: Synaptic congenital myasthenic syndrome (ORPHA:98915, very rare)
- DHRSX: congenital disorder of glycosylation, type 1DD (OMIM:301133, 4/4)
- CIITA: Immunodeficiency by defective expression of MHC class II (ORPHA:572, very rare)
- MAN1B1: MAN1B1-CDG (ORPHA:397941, very frequent)
- POLR1C: Treacher-Collins syndrome (ORPHA:861, very frequent)
- DLK1: Kagami-Ogata syndrome due to paternal uniparental disomy of chromosome 14 (ORPHA:96334, very frequent)
- KLF13: chromosome 15q13.3 microdeletion syndrome (OMIM:612001, frequent)
- PIGW: Hyperphosphatasia-intellectual disability syndrome (ORPHA:247262, frequent)
- RPS17: Diamond-Blackfan anemia 4 (OMIM:612527)
- SOX4: Coffin-Siris syndrome (ORPHA:1465, frequent)
- COG7: COG7-CDG (ORPHA:79333, frequent)

Genes in whose patients this phenotype was looked for and not seen (13):
- WDFY3 (WD repeat and FYVE domain containing 3): microcephaly 18, primary, autosomal dominant (OMIM:617520, 0/10)
- RMRP : Metaphyseal Dysplasia without Hypotrichosis (OMIM:250460, 0/2)
- CACNA2D2 (calcium voltage-gated channel auxiliary subunit alpha2delta 2): cerebellar atrophy with seizures and variable developmental delay (OMIM:618501, 0/3)
- BGN (biglycan): X-linked spondyloepimetaphyseal dysplasia (OMIM:300106, 0/9)
- ADGRG1 (adhesion G protein-coupled receptor G1): bilateral frontoparietal polymicrogyria (OMIM:606854, 0/5)
- PSKH1 (protein serine kinase H1): cholestasis, progressive familial intrahepatic, 13 (OMIM:620962, 0/1)
- PCYT1A (phosphate cytidylyltransferase 1A, choline): spondylometaphyseal dysplasia-cone-rod dystrophy syndrome (OMIM:608940, 0/4)
- FAM177A1 (family with sequence similarity 177 member A1): neurodevelopmental disorder with white matter abnormalities and gait disturbance (OMIM:621152, 0/5)
- MSL2 : Karayol-Borroto-Haghshenas neurodevelopmental syndrome (OMIM:620985, 0/1)
- GAS2 (growth arrest specific 2): hearing loss, autosomal recessive 125 (OMIM:620877, 0/4)
- RPS29 (ribosomal protein S29): Diamond-Blackfan anemia 13 (OMIM:615909, 0/6)
- ALG9 (ALG9 alpha-1,2-mannosyltransferase): ALG9-congenital disorder of glycosylation (OMIM:608776, 0/1)
- KLC4 (kinesin light chain 4): early-childhood-onset neurodegeneration with retinitis pigmentosa, sensorineural hearing loss, and demyelinating peripheral neuropathy (OMIM:621129, 0/3)
